# Rab GTPase binding (GO:0017137)

Organism: Caenorhabditis elegans
Source: WormEnrichr library Coexpression Predicted GO Molecular Function 2018
Set type: genes predicted for the term from their co-expression with genes already linked to it

Genes (195):
abts-3, ace-2, acr-5, aex-3, amt-3, B0198.3, C24A8.6, camt-1, cbp-1, cca-1, ccb-1, ceh-14, cest-19, cest-26, cfi-1, cha-1, che-3, che-7, cho-1, ckk-1, ckr-2, clip-1, cmk-1, cpna-5, cst-2,
daf-2, daf-3, daf-37, daf-4, daf-8, dep-1, dgk-1, dkf-2, dlk-1, dnbp-1, dop-2, dop-5, dop-6, dyn-1, eat-4, eat-6, egl-19, egl-2, egl-21, exc-7, exp-2, F10E7.9, F21D12.3, F46F11.1, flp-1,
gap-1, gar-1, gar-2, gbb-1, gbb-2, gck-4, gem-1, glc-3, glr-1, glr-3, glr-5, gnrr-4, gpa-7, gpcp-1, H10E21.5, hda-4, hgap-2, hif-1, hpo-11, ida-1, ipla-2, jnk-1, K11H12.9, kcc-2, kcnl-1,
kcnl-3, kdin-1, kin-29, klc-2, klp-4, kvs-2, kvs-3, lgc-39, lgc-56, lgc-58, lim-4, lin-14, lrk-1, M03C11.1, madd-2, magi-1, mapk-15, marc-5, mca-3, mec-1, mec-4, mgl-2, mgl-3, mnk-1, mrp-6,
ncx-4, nhl-2, nhr-6, npr-16, npr-17, npr-28, npr-3, nsf-1, osm-3, pac-1, par-1, pde-1, pde-4, pde-6, pdfr-1, pef-1, pezo-1, phka-1, phkb-1, pifk-1A, pitp-1, pkc-1, plc-1, plx-1, pmr-1,
ptl-1, ptp-3, rab-3, rga-9, rin-1, rpm-1, rrf-2, sad-1, sbt-1, scd-2, sdc-3, seb-3, ser-3, set-16, shl-1, shw-1, slo-1, slo-2, sma-9, smg-1, snx-27, ssl-1, sulp-1, syd-1, T04C9.1,
tag-180, tax-6, tba-5, tbc-11, tbc-8, tmc-1, tom-1, tpa-1, trk-1, trp-1, trp-2, tub-2, twk-17, twk-39, tyra-3, ubc-17, unc-10, unc-103, unc-104, unc-11, unc-116, unc-13, unc-14, unc-16, unc-18,
unc-2, unc-25, unc-31, unc-32, unc-36, unc-51, unc-53, unc-58, unc-63, unc-68, unc-7, unc-73, unc-77, unc-80, unc-9, vab-1, vab-10, vps-15, zfh-2, zfp-1
